microRNA set: response to electrical stimulus (GO:0051602)
Species: Rattus norvegicus
Database: miEAA, GO Annotations indirect mature

microRNAs (16):
rno-miR-16-5p, rno-miR-10b-5p, rno-miR-34a-3p, rno-miR-124-3p, rno-miR-15b-5p, rno-miR-290, rno-miR-29b-3p, rno-miR-206-3p, rno-miR-376b-5p, rno-let-7d-5p, rno-miR-134-5p, rno-miR-1-3p, rno-miR-145-5p, rno-miR-34a-5p, rno-miR-181c-5p, rno-miR-98-5p
